Organism: Rattus norvegicus
Source: Rat Genome Database disease ontology annotations
Evidence codes: ISO sequence orthology

Genes annotated directly (1):
- Blnk (B-cell linker): ISO from OMIM; ISO from ClinVar PMID:10583958

Disease: agammaglobulinemia 4
An agammaglobulinemia that has material basis in a mutation a homozygous mutation in the BLNK gene on chromosome 10q23.2.
Identifier: DOID:0060027
Synonyms: AGM4; autosomal recessive agammaglobulinemia 4; autosomal recessive agammaglobulinemia due to BLNK defect; B cell linker protein deficiency; BLNK deficiency
Parent terms: is a autosomal recessive disease; is a agammaglobulinemia
